Set: Night shift pattern not worked during job 22650 9
Species: Homo sapiens
Database: Enrichr library UK Biobank GWAS v1
Set type: genes mapped to variants associated with a trait
Resource: https://www.ukbiobank.ac.uk/tag/gwas/

Genes (113):
ACSF3 AKAP13 ANXA3 API5 ASIC5 BDH1 C4orf33 C6orf58 CAST CCDC62 CD109 CDC73 CDH19 CDH4 CDH6 CDH8 CDKN2C CEP128 CFAP20DC CHRM2 COL25A1 CSMD1 DCAF1 DCHS2 DISP2
DNAJC25-GNG10 DPYSL2 DTWD2 DYNC1I1 EFNB2 ELFN2 ENO4 EPHA4 ETV1 ETV6 EYS FAF1 FAM170A FBXW11 FIGN GAB2 GABRA2 GABRA3 GCFC2 GLB1L2 GLYATL1 GPHN GPR156 HSD17B4 HSPA12A
IDH1 INSL6 IQCJ-SCHIP1 IRX5 IVNS1ABP JAKMIP1 KIF5C KIT KRABD4 LGALSL LRRC4C LRRTM4 MAF MID1IP1 MKI67 MPP7 MRPS9 MTR NFIB NHSL2 NMBR NPIPA8 PDE3A PHGDH PLEKHM1
PPARGC1A PRR18 RAB28 REEP3 RIF1 RNF38 RSPO2 RTF2 SCFD1 SETBP1 SFRP2 SH3GL2 SIGLEC11 SLC28A1 SLC34A2 SLC44A5 SLPI SMAD1 SPATA31D1 SYT13 TAFA1 TENM4 TENT5A TENT5D TET2
THSD4 TIGD6 TLE4 TMEM161B TMEM178B TMEM45A TRHDE UROS USP8 WDPCP ZFP42 ZNF302 ZNF507
